Disease: Female Urogenital Diseases
Species: Homo sapiens
Database: DisGeNET, curated associations
UMLS: C1720887
Class: Disease or Syndrome

Associated genes (18):
- AMH (anti-Mullerian hormone): score 0.30; CTD; 1 papers
- AMHR2 (anti-Mullerian hormone receptor type 2): score 0.30; CTD; 1 papers
- BMPR1A (bone morphogenetic protein receptor type 1A): score 0.30; CTD; 1 papers
- EMX2 (empty spiracles homeobox 2): score 0.30; CTD; 1 papers
- ESR1 (estrogen receptor 1): score 0.30; CTD; 1 papers
- HOXA10 (homeobox A10): score 0.30; CTD; 1 papers
- HOXA11 (homeobox A11): score 0.30; CTD; 1 papers
- HOXA13 (homeobox A13): score 0.30; CTD; 1 papers
- IGF1 (insulin like growth factor 1): score 0.30; CTD; 1 papers
- LHX1 (LIM homeobox 1): score 0.30; CTD; 1 papers
- LIF (LIF interleukin 6 family cytokine): score 0.30; CTD; 1 papers
- MSX2 (msh homeobox 2): score 0.30; CTD; 1 papers
- PAX2 (paired box 2): score 0.30; CTD; 1 papers
- TIMP1 (TIMP metallopeptidase inhibitor 1): score 0.30; CTD; 1 papers
- WNT5A (Wnt family member 5A): score 0.30; CTD; 1 papers
- WNT7A (Wnt family member 7A): score 0.30; CTD; 1 papers
- TP63 (tumor protein p63): score 0.30; CTD; 1 papers
- WNT4 (Wnt family member 4): score 0.30; CTD; 1 papers
